hbl-1 (C2H2-type domain-containing protein;Hunchback-like protein)
Caenorhabditis elegans, TransmiR v3, literature

Repressed microRNAs (1):
- cel-let-7: feedback loop; PMID 19627983
